Disease: X-linked intellectual developmental disorder 108
Species: Saccharomyces cerevisiae S288C
Database: Alliance of Genome Resources disease annotations
Description: A syndromic X-linked intellectual disability characterized by global developmental delay, delayed walking, and poor speech acquisition that has material basis in hemizygous mutation in the SLC9A7 gene on chromosome Xp11.3.
Identifier: DOID:0111844
Synonyms: MRX108; XLID108; X-linked mental retardation 108
Parent terms: is a syndromic X-linked intellectual disability; is a X-linked recessive disease
Evidence codes: IEA electronic annotation

Associated genes (1):
- NHX1 (bifunctional K:H/Na:H antiporter NHX1): implicated via orthology, IEA based on SLC9A7 (Hsa)
